PMC9710780-pone.0278155.s001.xlsx-Down-reg DEG-L45
Homo sapiens, Enrichr library Rummagene signatures

Study: PMC9710780
Set type: gene sets mined from supplementary tables of open-access papers
Resource: https://rummagene.com/

Labelled down (352):
SLC7A6, RGS7, LIN52, ATXN10, NCOR2, ZNF609, LRFN2, FBXO16, METTL15, PLCL2, SENP5, ARHGAP25, SULT1A1, CYB561, TRAPPC9, CMC2, BRSK2, ZNF117, HS3ST2, TMEM132B, IQSEC3, ICA1L, GSAP, UCK2, EML6,
CACNG3, GLCCI1, PCSK7, LRRC8B, SYNJ2, TNK2, SYNDIG1, AGBL4, NTNG2, SUCLA2, PIGZ, EFCAB6, APBA2, SREBF2, GRIK3, NCAN, ZFYVE16, SHANK2, KCNB1, RNF38, COL23A1, SLC44A5, RABEPK, MFHAS1, ATR,
BEND6, FNBP4, RPH3A, HIVEP2, BORCS5, CACNA1A, HDAC5, FAM78B, ZNF726, VGLL4, CORO6, MYO5C, OSBPL10, BICD1, CACNB4, TMCC1, CDC14C, ATP2B2, ASPSCR1, CABP1, SYT12, TBL1XR1, CDC14B, RAPGEF4, RCAN2,
MKX, KCNIP3, DHRS7B, GNB5, PDE4B, PNMA3, TBC1D9, ZNF90, SORCS1, ST3GAL2, PLEKHG1, LUC7L2, CLK4, ACTN4, MARCHF4, MICAL2, NSD1, NCALD, MGLL, TASP1, ETV1, NUMB, PKNOX2, NREP, KCNH3,
ENTR1, SREBF1, VWA5B2, EEFSEC, NPAS3, R3HDM2, ICA1, TET3, FUS, SHC3, BCL11A, BRINP1, NGEF, RNF24, GALNT14, ZNF595, CFAP46, SNRNP70, PTPN9, SUMF2, FOXK1, GPCPD1, FAM76A, CACNG8, BSN,
PDE10A, ESCO1, PKD2, FAM222B, TENM4, CIRBP, MLIP, TLE1, GRIN2A, LPCAT4, RBM6, RCSD1, NRXN3, PIGU, RUBCN, HRH2, ARHGAP20, MSH3, ELOVL6, GRID1, STRBP, PALLD, YJU2B, ASTN2, AKAP7,
PCNX4, SVOP, TECPR2, IQCK, NUAK1, SYCE1, FMNL2, KLHDC10, RALGPS1, ELMO1, TRIM9, ATXN1, ARID1A, PDE7A, YY1AP1, SORCS2, TRAF3, PRKCE, RMND5B, GLCE, ZBTB16, CDR2, MCCC2, PTPRS, SORCS3,
HS3ST4, CCDC57, NEDD9, TMEM120B, ZNF728, FSTL4, CBFA2T2, GPM6B, ZNF490, ANAPC7, GIT2, EVL, HDAC4, PRMT8, TAMALIN, CLMP, ZNF708, SORL1, MAPK4, RASA2, NR4A1, VCL, BCL2, SLC22A9, ADAM11,
SELENOF, ESRRG, KMT5B, MMP17, PTK2B, ENAH, EPHA5, SLC1A2, UST, HS3ST5, ABCB9, GALNT17, ZYX, NEK6, SLC22A25, NRCAM, MICAL3, ZBBX, TRMT9B, CSGALNACT1, SULT1A3, TSTD2, TFCP2, PTPN5, SCAI,
MVD, ADORA1, ZSWIM5, EXT1, CENATAC, SPPL2B, CDH4, TMTC4, ATP8B1, GIPC1, FNDC5, CEP164, SUN1, UNC13B, COG1, ZFP14, ST8SIA5, ENTREP2, GON4L, KBTBD12, ADAM19, RHOBTB2, SPTSSB, ASAP2, GATAD2B,
HIVEP1, SV2B, DENND5A, SMURF1, MAP3K13, SLC8A3, ANKRD7, COL12A1, GPR158, XKR6, METTL15P1, DLC1, DNAJC5G, MTHFD1L, RAB26, NF1, PDE1C, FBXW2, FAM184A, LCLAT1, CDK19, QRICH1, PRICKLE1, ZSWIM6, TRIM54,
RFLNA, CEP43, ARSG, ETFA, RUSC2, VWC2, NETO1, SCLT1, TANGO6, KLHL5, SPRED2, ZNF716, DNAJC6, SEZ6, ELAPOR1, ZNF718, RBFOX2, KAZN, LRRC28, OSBPL6, DNAAF9, DYNLT5, DPP6, TLN2, DCLK1,
RASGRF1, ACYP2, PCSK1, MRPL33, CERS4, NOXA1, GOLGA1, WWC1, DOK5, HABP4, OSBP2, SCN1B, NAALADL2, CYRIB, PPM1H, THEMIS, RNF34, EFR3B, LDAH, NRN1, RXFP1, SULF2, BICDL1, SMYD2, DLG5,
SULT1A4, BACH2, OPN3, C2CD3, ABLIM1, ATF7IP2, SNX8, BICRAL, SETBP1, DCAKD, SLC22A10, ZNF652, PHACTR1, RIC8B, UNC13A, KYAT1, BDH1, HSD17B12, SRRM4, PPARGC1B, FZD6, ZNF732, TMEM175, HRH1, PTCHD4,
SULT1A2, KLHL22
